Organism: Mus musculus
Source: Gene Ontology annotations
Aspect: molecular function
Evidence codes: IBA biological aspect of ancestor; IEA electronic annotation; ISO sequence orthology; ISS sequence or structural similarity

Genes annotated directly (11):
- Rrp9 (ribosomal RNA processing 9, U3 small nucleolar RNA binding protein): contributes to, IEA | enables, IEA; ISS; IBA; ISO
- Prkdc (protein kinase, DNA activated, catalytic polypeptide): enables, ISS; IEA; ISO
- Pdcd11 (programmed cell death 11): enables, IBA
- Isg20 (interferon-stimulated protein): enables, ISS; ISO
- Dhx37 (DEAH-box helicase 37): enables, ISO
- Snu13 (SNU13 homolog, small nuclear ribonucleoprotein (U4/U6.U5)): enables, IEA
- Xrcc5 (X-ray repair complementing 5): enables, ISS; IEA; ISO
- Utp25 (UTP25 small subunit processome component): enables, IEA; IBA
- Tbl3 (transducin (beta)-like 3): enables, IBA
- Nhp2 (NHP2 ribonucleoprotein): enables, ISO; IEA
- Utp6 (UTP6 small subunit processome component): enables, IBA

GO term: U3 snoRNA binding
Binding to a U3 small nucleolar RNA.
Identifier: GO:0034511
Parent terms: is a snoRNA binding
